Organism: Homo sapiens
Source: Alliance of Genome Resources disease annotations
Evidence codes: IAGP association of genotype and phenotype

Associated genes (1):
- SCN8A (sodium voltage-gated channel alpha subunit 8): implicated, IAGP

Disease: benign familial infantile seizures 5
A benign familial infantile epilepsy that is characterized by afebrile partial complex or generalized tonic-clonic seizures occurring between 3 and 12 months of age with a good response to medication and no neurologic sequelae and that has material basis in mutation in the SCN8A gene on chromosome 12q13.
Identifier: DOID:0081118
Synonyms: benign familial infantile convulsions 5; BFIC5; BFIS5
Parent terms: is a autosomal dominant disease; is a benign familial infantile epilepsy
